# PMC5841365 F2

Organism: Homo sapiens
Source: Enrichr library PFOCR Pathways 2023
Set type: genes read from a pathway figure of a published paper
Resource: https://pfocr.wikipathways.org/

Genes (17):
SNX14 ATG7 ATG10 ATG13 ATG12 ULK1 WDR45 TECPR2 NPC1 ATG14 EPG5 TSC1 ZFYVE26 LAMP1 SPG11 ATG3 ATG5

Study: PMC5841365
